# ZNF562 (zinc finger protein 562)

Organism: Homo sapiens
Source: ChEA3 tissue library, fibroblast
Content: genes co-expressed with the factor in samples of this tissue

Co-expressed genes (300):
KLRD1, KCNB1, INTU, CCDC125, PCDHA4, NOPCHAP1, RPS6KA5, C4orf36, WDPCP, TMEM212, ADAMTSL3, FRK, L2HGDH, C15orf40, KYNU, MYLK3, RP11-10O17.1, CYSLTR1, ACOT11, PARP15, FSIP2, KPNA5, FAM228B, METTL21A, HLA-DQA1,
CCDC122, ASB3, FTO, KIAA1328, MIPOL1, FAM241A, ZNF506, ASTN2, REL, CYP3A5, TMEM182, SULT1B1, HERC2P8, ZC3H11D, RP11-153M7.3, HERC2P5, FAM221A, TMEM45A, MORC4, ATP10B, PGM5P2, SMAD2, GNRHR2, ORC4, AL023806.1,
NIBAN3, NEDD4, CFAP54, ATP9B, HELB, MBD5, SFT2D2, LRIG2, METTL2B, BLOC1S6, IKZF3, CFLAR, ZNF280D, TBC1D8B, CFAP69, TIGD1, EYS, LRRC57, CLN5, ZNF587, REXO1L1P, RP11-307A17.2, UNC80, ZNF8, DPY19L2P2,
POLR2J3, CNKSR3, GOSR1, GPATCH2L, ORC6, HINFP, CA5A, ZNF445, XKR9, ZNF891, ZNF793, HTN1, ZNF814, RPAP2, OPHN1, ODF2L, C2CD3, SCAND2P, MCF2L2, C4BPB, ZNF844, EPB41L4A, MPV17L, SRGAP1, ZBTB25,
ERVW-1, NAIP, AGO3, SACK1F, SPN, HAPSTR1, C12orf76, EFHC1, ZNF264, CCDC30, SH2D3A, DMAC2L, TSLIG3C, MGAT4C, MDM4, ZNF519, ZNF665, MTO1, ZNF471, KIR3DX1, GYG2P1, RASEF, B4GALNT2, EPC1, MTRFR,
BORCS8, PEX26, C2orf81, MYORG, ABI2, IRGQ, SLC27A5, WHAMMP3, NPFFR1, ZNF431, BAZ2B, ZNF674, ZNF556, SLFN12L, GADL1, MAPKAPK5, ZNF26, ZNF383, RNFT2, TCAF2, MAB21L3, INO80C, AC017081.1, AC017081.3, SERPINA10,
DNM1P51, PRRG4, WTIP, FAM227A, STARD8, ETF1P2, HLA-L, HERC2P9, AKR1B15, TAF8, XPNPEP3, ANKRD36BP2, RDH16, ZNF670-ZNF695, PSPN, YAF2, GLIPR1L2, TTC7B, ASPA, POU2AF1, RP11-192H23.4, GSG1, ARID1B, ADAM32, ACAP1,
CIITA, ZNF850, AL136097.1, MEGF11, CTCFL, ZNF430, CHD2, RNF125, SPATA6L, ZBTB8B, LINC02210, ATP6V0A2, CHST6, KLHL33, INPP5B, SLC25A16, STK33, ZNF382, ZNF785, TSSC2, TMEM192, ZFP14, ZNF788P, CRYBB2P1, NRDE2,
AC008072.1, OTUD7B, SMG1P1, RP5-1000K24.2, MED9, PDE6A, NOS1, XRCC2, ZBTB37, LRCH3, COL28A1, OPA3, NCMAP, AC004813.1, SHISA9, CHST12, TRIM73, RP11-536C10.3, TCF23, TOGARAM2, WDFY2, NPHP3, AL590235.1, ZNF766, ZNF557,
HYCC2, ADGRF1, SLC35E3, RASSF6, VMP1, ANKLE1, TPH2, LRTOMT, TNRC6B, DNAAF1, TNFRSF9, SLC2A3P4, CYP1A2, EFCAB11, SPINK9, ABHD1, SCAI, OPRD1, DNAL1, ATP1A4, ZBTB8A, GK5, ZNF675, PPIP5K2, STARD9,
RP11-193I22.2, LAIR1, CDC42EP3P1, RASGRP3, ANKLE2, FRRS1L, ZNF169, TYW5, GALR1, EXOSC6, ZNF419, HAMP, ORAI2, ZNF789, TRIM52, GPR157, PKD1L2, SLC24A4, FCAR, RDH13, AVL9, DNAJC24, SLC60A2, KANSL1, CATSPERG,
LDHAL6CP, CFAP92, AP1S3, SRD5A1, ADGRG2, DCDC1, CBFA2T2, STAP2, CLEC7A, RSRC2, ZC3H12D, TBC1D32, RILPL2, ZCCHC8, IGSF6, SLC14A2, LY9, ZSCAN30, CDC20B, KLB, RP11-169L17.3, AFG2A, ACBD7, ZNF70, CRX
